Organism: Caenorhabditis elegans
Source: Alliance of Genome Resources disease annotations
Evidence codes: IEA electronic annotation

Associated genes (10):
- hsp-12.1 (SHSP domain-containing protein): implicated via orthology, IEA based on CRYAA (Hsa), Cryaa (Mmu)
- hsp-12.2 (Heat shock protein Hsp-12.2): implicated via orthology, IEA based on CRYAA (Hsa)
- hsp-12.3 (SHSP domain-containing protein): implicated via orthology, IEA based on CRYAA (Hsa)
- hsp-12.6 (SHSP domain-containing protein): implicated via orthology, IEA based on CRYAA (Hsa), Cryaa (Mmu)
- hsp-16.41 (Heat shock protein Hsp-16.41): implicated via orthology, IEA based on CRYAA (Hsa)
- hsp-16.48 (Heat shock protein Hsp-16.48/Hsp-16.49): implicated via orthology, IEA based on CRYAA (Hsa)
- hsp-16.49 (Heat shock protein Hsp-16.48/Hsp-16.49): implicated via orthology, IEA based on CRYAA (Hsa)
- hsp-17 (SHSP domain-containing protein): implicated via orthology, IEA based on CRYAA (Hsa), Cryaa (Mmu)
- unc-30 (Homeobox domain-containing protein;Homeobox protein unc-30): implicated via orthology, IEA based on PITX3 (Hsa)
- ZK1128.7 (SHSP domain-containing protein): implicated via orthology, IEA based on CRYAA (Hsa), Cryaa (Mmu)

Disease: cataract 9 multiple types
A cataract that has material basis in autosomal recessive or autosomal dominant inheritance of heterozygous or homozygous mutation in the CRYAA gene, which encodes alpha-A-crystallin, on chromosome 21q22.
Identifier: DOID:0110266
Synonyms: Cataract 9, multiple types, with or without microcornea; CRYAA-related disorder; CTRCT9
Parent terms: is a autosomal dominant disease; is a autosomal recessive disease; is a cataract
